Charlevoix-Saguenay spastic ataxia
Xenopus laevis, Alliance of Genome Resources disease annotations

An autosomal recessive cerebellar ataxia that is characterized by early onset of cerebellar ataxia, pyramidal tract signs and peripheral neuropathy, has material basis in homozygous or compound heterozygous mutation in the gene encoding the sacsin protein on chromosome 13q12.

Identifier: DOID:0050946
Synonyms: ARSACS; autosomal recessive spastic ataxia of Charlevoix-Saguenay; SACS; SACS-RELATED CONDITION; spastic ataxia 6, autosomal recessive; spastic ataxia, Charlevoix-Saguenay type
Parent terms: is a autosomal recessive cerebellar ataxia; is a spastic ataxia
Evidence codes: IEA electronic annotation

Associated genes (1):
- sacs.L (sacsin molecular chaperone L homeolog): implicated via orthology, IEA based on SACS (Hsa)
